# Olfactory receptors (OR) (part 1 of 2)

Organism: Homo sapiens
Source: HGNC gene groups

Olfactory receptors expressed in the cell membranes of olfactory receptor neurons are responsible for the detection of odor molecules. Activated olfactory receptors are the initial player in a signal transduction cascade which ultimately produces a nerve impulse which is transmitted to the brain. These receptors are members of the class A rhodopsin-like family of G protein-coupled receptors (GPCRs). The olfactory receptors form a multigene family consisting of around 800 genes in humans and 1400 genes in mice.

Olfactory receptors, family 1 (OR1) (41):
OR1L8 OR1M4P OR1J4 OR1N2 OR1L1 OR1G1 OR1J2 OR1F12P OR1D4 OR1E1 OR1I1 OR1H1P OR1R1 OR1X1P OR1D5 OR1AA1P OR1F2P OR1AC1P OR1F1 OR1M1 OR1E3 OR1E2 OR1A2 OR1B1 OR1AB1P
OR1L4 OR1D2 OR1A1 OR1P1 OR1S2 OR1C1 OR1L3 OR1L6 OR1J1 OR1N1 OR1D3P OR1Q1BP OR1K1 OR1Q1 OR1S1 OR1X5P

Olfactory receptors, family 2 (OR2) (113):
- OR2AJ1 (olfactory receptor family 2 subfamily AJ member 1)
- OR2L6P (olfactory receptor family 2 subfamily L member 6 pseudogene)
- OR2A20P (olfactory receptor family 2 subfamily A member 20 pseudogene)
- OR2T32P (olfactory receptor family 2 subfamily T member 32 pseudogene)
- OR2Y1 (olfactory receptor family 2 subfamily Y member 1)
- OR2L3 (olfactory receptor family 2 subfamily L member 3)
- OR2J2 (olfactory receptor family 2 subfamily J member 2)
- OR2V1 (olfactory receptor family 2 subfamily V member 1)
- OR2T33 (olfactory receptor family 2 subfamily T member 33)
- OR2M3 (olfactory receptor family 2 subfamily M member 3)
- OR2AS2P (olfactory receptor family 2 subfamily AS member 2 pseudogene)
- OR2H1 (olfactory receptor family 2 subfamily H member 1)
- OR2T29 (olfactory receptor family 2 subfamily T member 29)
- OR2T34 (olfactory receptor family 2 subfamily T member 34)
- OR2U2P (olfactory receptor family 2 subfamily U member 2 pseudogene)
- OR2B11 (olfactory receptor family 2 subfamily B member 11)
- OR2L9P (olfactory receptor family 2 subfamily L member 9 pseudogene)
- OR2B7P (olfactory receptor family 2 subfamily B member 7 pseudogene)
- OR2A7 (olfactory receptor family 2 subfamily A member 7)
- OR2B3 (olfactory receptor family 2 subfamily B member 3)
- OR2G2 (olfactory receptor family 2 subfamily G member 2)
- OR2V2 (olfactory receptor family 2 subfamily V member 2)
- OR2AL1P (olfactory receptor family 2 subfamily AL member 1 pseudogene)
- OR2B8 (olfactory receptor family 2 subfamily B member 8 (gene/pseudogene))
- OR2L13 (olfactory receptor family 2 subfamily L member 13)
- OR2B2 (olfactory receptor family 2 subfamily B member 2)
- OR2A12 (olfactory receptor family 2 subfamily A member 12)
- OR2B6 (olfactory receptor family 2 subfamily B member 6)
- OR2AG2 (olfactory receptor family 2 subfamily AG member 2)
- OR2A41P (olfactory receptor family 2 subfamily A member 41 pseudogene)
- OR2AP1 (olfactory receptor family 2 subfamily AP member 1)
- OR2M5 (olfactory receptor family 2 subfamily M member 5)
- OR2F1 (olfactory receptor family 2 subfamily F member 1)
- OR2AH1P (olfactory receptor family 2 subfamily AH member 1 pseudogene)
- OR2M1P (olfactory receptor family 2 subfamily M member 1 pseudogene)
- OR2AT2P (olfactory receptor family 2 subfamily AT member 2 pseudogene)
- OR2L8 (olfactory receptor family 2 subfamily L member 8)
- OR2A1 (olfactory receptor family 2 subfamily A member 1)
- OR2T5 (olfactory receptor family 2 subfamily T member 5)
- OR2I1 (olfactory receptor family 2 subfamily I member 1 (gene/pseudogene))
- OR2T2 (olfactory receptor family 2 subfamily T member 2)
- OR2T12 (olfactory receptor family 2 subfamily T member 12)
- OR2J1 (olfactory receptor family 2 subfamily J member 1)
- OR2A9P (olfactory receptor family 2 subfamily A member 9 pseudogene)
- OR2H5P (olfactory receptor family 2 subfamily H member 5 pseudogene)
- OR2P1P (olfactory receptor family 2 subfamily P member 1 pseudogene)
- OR2BH1P (olfactory receptor family 2 subfamily BH member 1 pseudogene)
- OR2A5 (olfactory receptor family 2 subfamily A member 5)
- OR2J4P (olfactory receptor family 2 subfamily J member 4 pseudogene)
- OR2AE1 (olfactory receptor family 2 subfamily AE member 1)
- OR2A25 (olfactory receptor family 2 subfamily A member 25)
- OR2A4 (olfactory receptor family 2 subfamily A member 4)
- OR2T6 (olfactory receptor family 2 subfamily T member 6)
- OR2A13P (olfactory receptor family 2 subfamily A member 13 pseudogene)
- OR2Z1 (olfactory receptor family 2 subfamily Z member 1)
- OR2G1P (olfactory receptor family 2 subfamily G member 1 pseudogene)
- OR2AQ1P (olfactory receptor family 2 subfamily AQ member 1 pseudogene)
- OR2Q1P (olfactory receptor family 2 subfamily Q member 1 pseudogene)
- OR2H4P (olfactory receptor family 2 subfamily H member 4 pseudogene)
- OR2AT1P (olfactory receptor family 2 subfamily AT member 1 pseudogene)
- OR2T8 (olfactory receptor family 2 subfamily T member 8)
- OR2AK2 (olfactory receptor family 2 subfamily AK member 2)
- OR2W1 (olfactory receptor family 2 subfamily W member 1)
- OR2D3 (olfactory receptor family 2 subfamily D member 3)
- OR2T27 (olfactory receptor family 2 subfamily T member 27)
- OR2AM1P (olfactory receptor family 2 subfamily AM member 1 pseudogene)
- OR2T3 (olfactory receptor family 2 subfamily T member 3)
- OR2L5 (olfactory receptor family 2 subfamily L member 5)
- OR2AS1P (olfactory receptor family 2 subfamily AS member 1 pseudogene)
- OR2T11 (olfactory receptor family 2 subfamily T member 11)
- OR2W4P (olfactory receptor family 2 subfamily W member 4 pseudogene)
- OR2U1P (olfactory receptor family 2 subfamily U member 1 pseudogene)
- OR2AI1P (olfactory receptor family 2 subfamily AI member 1 pseudogene)
- OR2L2 (olfactory receptor family 2 subfamily L member 2)
- OR2AF1P (olfactory receptor family 2 subfamily AF member 1 pseudogene)
- OR2R1P (olfactory receptor family 2 subfamily R member 1, pseudogene)
- OR2W5 (olfactory receptor family 2 subfamily W member 5 (gene/pseudogene))
- OR2A14 (olfactory receptor family 2 subfamily A member 14)
- OR2C3 (olfactory receptor family 2 subfamily C member 3)
- OR2A42 (olfactory receptor family 2 subfamily A member 42)
- OR2T10 (olfactory receptor family 2 subfamily T member 10)
- OR2AT4 (olfactory receptor family 2 subfamily AT member 4)
- OR2H2 (olfactory receptor family 2 subfamily H member 2)
- OR2W3 (olfactory receptor family 2 subfamily W member 3)
- OR2B4P (olfactory receptor family 2 subfamily B member 4 pseudogene)
- OR2D2 (olfactory receptor family 2 subfamily D member 2)
- OR2AG1 (olfactory receptor family 2 subfamily AG member 1)
- OR2J3 (olfactory receptor family 2 subfamily J member 3)
- OR2AD1P (olfactory receptor family 2 subfamily AD member 1 pseudogene)
- OR2A15P (olfactory receptor family 2 subfamily A member 15 pseudogene)
- OR2S2 (olfactory receptor family 2 subfamily S member 2)
- OR2M7 (olfactory receptor family 2 subfamily M member 7)
- OR2W6P (olfactory receptor family 2 subfamily W member 6 pseudogene)
- OR2T1 (olfactory receptor family 2 subfamily T member 1)
- OR2M4 (olfactory receptor family 2 subfamily M member 4)
- OR2M2 (olfactory receptor family 2 subfamily M member 2)
- OR2N1P (olfactory receptor family 2 subfamily N member 1 pseudogene)
- OR2S1P (olfactory receptor family 2 subfamily S member 1 pseudogene)
- OR2T35 (olfactory receptor family 2 subfamily T member 35 (gene/pseudogene))
- OR2AO1P (olfactory receptor family 2 subfamily AO member 1 pseudogene)
- OR2A2 (olfactory receptor family 2 subfamily A member 2)
- OR2L1P (olfactory receptor family 2 subfamily L member 1 pseudogene)
- OR2T4 (olfactory receptor family 2 subfamily T member 4)
- OR2X1P (olfactory receptor family 2 subfamily X member 1 pseudogene)
- OR2F2 (olfactory receptor family 2 subfamily F member 2)
- OR2W2P (olfactory receptor family 2 subfamily W member 2 pseudogene)
- OR2C1 (olfactory receptor family 2 subfamily C member 1)
- OR2G3 (olfactory receptor family 2 subfamily G member 3)
- OR2G6 (olfactory receptor family 2 subfamily G member 6)
- OR2T7 (olfactory receptor family 2 subfamily T member 7 (gene/pseudogene))
- OR2A3P (olfactory receptor family 2 subfamily A member 3 pseudogene)
- OR2K2 (olfactory receptor family 2 subfamily K member 2)
- OR2E1P (olfactory receptor family 2 subfamily E member 1 pseudogene)

Olfactory receptors, family 3 (OR3) (7):
- OR3A5P (olfactory receptor family 3 subfamily A member 5 pseudogene)
- OR3D1P (olfactory receptor family 3 subfamily D member 1 pseudogene)
- OR3A4P (olfactory receptor family 3 subfamily A member 4 pseudogene)
- OR3A2 (olfactory receptor family 3 subfamily A member 2)
- OR3A3 (olfactory receptor family 3 subfamily A member 3)
- OR3B1P (olfactory receptor family 3 subfamily B member 1 pseudogene)
- OR3A1 (olfactory receptor family 3 subfamily A member 1)

Olfactory receptors, family 4 (OR4) (133):
- OR4K13 (olfactory receptor family 4 subfamily K member 13)
- OR4A44P (olfactory receptor family 4 subfamily A member 44 pseudogene)
- OR4K17 (olfactory receptor family 4 subfamily K member 17)
- OR4K7P (olfactory receptor family 4 subfamily K member 7 pseudogene)
- OR4F8P (olfactory receptor family 4 subfamily F member 8 pseudogene)
- OR4A42P (olfactory receptor family 4 subfamily A member 42 pseudogene)
- OR4K3 (olfactory receptor family 4 subfamily K member 3 (gene/pseudogene))
- OR4C45 (olfactory receptor family 4 subfamily C member 45 (gene/pseudogene))
- OR4F16 (olfactory receptor family 4 subfamily F member 16)
- OR4A41P (olfactory receptor family 4 subfamily A member 41 pseudogene)
- OR4C5 (olfactory receptor family 4 subfamily C member 5)
- OR4A6P (olfactory receptor family 4 subfamily A member 6 pseudogene)
- OR4R3P (olfactory receptor family 4 subfamily R member 3 pseudogene)
- OR4D2 (olfactory receptor family 4 subfamily D member 2)
- OR4B2P (olfactory receptor family 4 subfamily B member 2 pseudogene)
- OR4A21P (olfactory receptor family 4 subfamily A member 21 pseudogene)
- OR4C15 (olfactory receptor family 4 subfamily C member 15)
- OR4A7P (olfactory receptor family 4 subfamily A member 7 pseudogene)
- OR4A15 (olfactory receptor family 4 subfamily A member 15)
- OR4M2B (olfactory receptor family 4 subfamily M member 2B)
- OR4K15 (olfactory receptor family 4 subfamily K member 15)
- OR4T1P (olfactory receptor family 4 subfamily T member 1 pseudogene)
- OR4C48P (olfactory receptor family 4 subfamily C member 48 pseudogene)
- OR4A45P (olfactory receptor family 4 subfamily A member 45 pseudogene)
- OR4D7P (olfactory receptor family 4 subfamily D member 7 pseudogene)
- OR4A16 (olfactory receptor family 4 subfamily A member 16)
- OR4G11P (olfactory receptor family 4 subfamily G member 11 pseudogene)
- OR4S2 (olfactory receptor family 4 subfamily S member 2)
- OR4C3 (olfactory receptor family 4 subfamily C member 3)
- OR4K14 (olfactory receptor family 4 subfamily K member 14)
- OR4K5 (olfactory receptor family 4 subfamily K member 5)
- OR4C6 (olfactory receptor family 4 subfamily C member 6)
- OR4F2P (olfactory receptor family 4 subfamily F member 2 pseudogene)
- OR4C4P (olfactory receptor family 4 subfamily C member 4 pseudogene)
- OR4F17 (olfactory receptor family 4 subfamily F member 17)
- OR4F15 (olfactory receptor family 4 subfamily F member 15)
- OR4C7P (olfactory receptor family 4 subfamily C member 7 pseudogene)
- OR4F4 (olfactory receptor family 4 subfamily F member 4)
- OR4N1P (olfactory receptor family 4 subfamily N member 1 pseudogene)
- OR4E1 (olfactory receptor family 4 subfamily E member 1)
- OR4A19P (olfactory receptor family 4 subfamily A member 19 pseudogene)
- OR4L1 (olfactory receptor family 4 subfamily L member 1)
- OR4N4C (olfactory receptor family 4 subfamily N member 4C)
- OR4G4P (olfactory receptor family 4 subfamily G member 4 pseudogene)
- OR4A49P (olfactory receptor family 4 subfamily A member 49 pseudogene)
- OR4G6P (olfactory receptor family 4 subfamily G member 6 pseudogene)
- OR4A47 (olfactory receptor family 4 subfamily A member 47)
- OR4K11P (olfactory receptor family 4 subfamily K member 11 pseudogene)
- OR4N5 (olfactory receptor family 4 subfamily N member 5)
- OR4C9P (olfactory receptor family 4 subfamily C member 9 pseudogene)
- OR4D1 (olfactory receptor family 4 subfamily D member 1)
- OR4D11 (olfactory receptor family 4 subfamily D member 11)
- OR4K8P (olfactory receptor family 4 subfamily K member 8 pseudogene)
- OR4B1 (olfactory receptor family 4 subfamily B member 1)
- OR4F6 (olfactory receptor family 4 subfamily F member 6)
- OR4N2 (olfactory receptor family 4 subfamily N member 2)
- OR4C11 (olfactory receptor family 4 subfamily C member 11)
- OR4F3 (olfactory receptor family 4 subfamily F member 3)
- OR4H6P (olfactory receptor family 4 subfamily H member 6 pseudogene)
- OR4G2P (olfactory receptor family 4 subfamily G member 2 pseudogene)
- OR4C49P (olfactory receptor family 4 subfamily C member 49 pseudogene)
- OR4A50P (olfactory receptor family 4 subfamily A member 50 pseudogene)
- OR4K12P (olfactory receptor family 4 subfamily K member 12 pseudogene)
- OR4C14P (olfactory receptor family 4 subfamily C member 14 pseudogene)
- OR4H12P (olfactory receptor family 4 subfamily H member 12 pseudogene)
- OR4F29 (olfactory receptor family 4 subfamily F member 29)
- OR4A40P (olfactory receptor family 4 subfamily A member 40 pseudogene)
- OR4C2P (olfactory receptor family 4 subfamily C member 2 pseudogene)
- OR4S1 (olfactory receptor family 4 subfamily S member 1)
- OR4C10P (olfactory receptor family 4 subfamily C member 10 pseudogene)
- OR4D8P (olfactory receptor family 4 subfamily D member 8 pseudogene)
- OR4A18P (olfactory receptor family 4 subfamily A member 18 pseudogene)
- OR4A4P (olfactory receptor family 4 subfamily A member 4 pseudogene)
- OR4Q3 (olfactory receptor family 4 subfamily Q member 3)
- OR4R2P (olfactory receptor family 4 subfamily R member 2 pseudogene)
- OR4A43P (olfactory receptor family 4 subfamily A member 43 pseudogene)
- OR4A48P (olfactory receptor family 4 subfamily A member 48 pseudogene)
- OR4X1 (olfactory receptor family 4 subfamily X member 1)
- OR4F13P (olfactory receptor family 4 subfamily F member 13 pseudogene)
- OR4C46 (olfactory receptor family 4 subfamily C member 46)
- OR4M1 (olfactory receptor family 4 subfamily M member 1)
- OR4U1P (olfactory receptor family 4 subfamily U member 1 pseudogene)
- OR4A1P (olfactory receptor family 4 subfamily A member 1 pseudogene)
- OR4A17P (olfactory receptor family 4 subfamily A member 17 pseudogene)
- OR4F8BP (olfactory receptor family 4 subfamily F member 8B pseudogene)
- OR4A9P (olfactory receptor family 4 subfamily A member 9 pseudogene)
- OR4Q1P (olfactory receptor family 4 subfamily Q member 1 pseudogene)
- OR4A2P (olfactory receptor family 4 subfamily A member 2 pseudogene)
- OR4A11P (olfactory receptor family 4 subfamily A member 11 pseudogene)
- OR4K1 (olfactory receptor family 4 subfamily K member 1)
- OR4C12 (olfactory receptor family 4 subfamily C member 12)
- OR4F28P (olfactory receptor family 4 subfamily F member 28 pseudogene)
- OR4P1P (olfactory receptor family 4 subfamily P member 1 pseudogene)
- OR4D9 (olfactory receptor family 4 subfamily D member 9)
- OR4F14P (olfactory receptor family 4 subfamily F member 14 pseudogene)
- OR4C50P (olfactory receptor family 4 subfamily C member 50 pseudogene)
- OR4C13 (olfactory receptor family 4 subfamily C member 13)
- OR4C16 (olfactory receptor family 4 subfamily C member 16)
- OR4A3P (olfactory receptor family 4 subfamily A member 3 pseudogene)
- OR4A10P (olfactory receptor family 4 subfamily A member 10 pseudogene)
- OR4N3P (olfactory receptor family 4 subfamily N member 3 pseudogene)
- OR4N3BP (olfactory receptor family 4 subfamily N member 3B pseudogene)
- OR4A12P (olfactory receptor family 4 subfamily A member 12 pseudogene)
- OR4G1P (olfactory receptor family 4 subfamily G member 1 pseudogene)
- OR4E2 (olfactory receptor family 4 subfamily E member 2)
- OR4K2 (olfactory receptor family 4 subfamily K member 2)
- OR4F5 (olfactory receptor family 4 subfamily F member 5)
- OR4A46P (olfactory receptor family 4 subfamily A member 46 pseudogene)
- OR4R1P (olfactory receptor family 4 subfamily R member 1 pseudogene)
- OR4F21 (olfactory receptor family 4 subfamily F member 21)
- OR4K16P (olfactory receptor family 4 subfamily K member 16 pseudogene)
- OR4G3P (olfactory receptor family 4 subfamily G member 3 pseudogene)
- OR4H6BP (olfactory receptor family 4 subfamily H member 6B pseudogene)
- OR4Q2 (olfactory receptor family 4 subfamily Q member 2 (gene/pseudogene))
- OR4A5 (olfactory receptor family 4 subfamily A member 5)
- OR4K4P (olfactory receptor family 4 subfamily K member 4 pseudogene)
- OR4X7P (olfactory receptor family 4 subfamily X member 7 pseudogene)
- OR4W1P (olfactory receptor family 4 subfamily W member 1 pseudogene)
- OR4X2 (olfactory receptor family 4 subfamily X member 2)
- OR4D6 (olfactory receptor family 4 subfamily D member 6)
- OR4P4 (olfactory receptor family 4 subfamily P member 4)
- OR4A8 (olfactory receptor family 4 subfamily A member 8 (gene/pseudogene))
- OR4D5 (olfactory receptor family 4 subfamily D member 5)
- OR4F1P (olfactory receptor family 4 subfamily F member 1 pseudogene)
- OR4K6P (olfactory receptor family 4 subfamily K member 6 pseudogene)
- OR4D10 (olfactory receptor family 4 subfamily D member 10)
- OR4C1P (olfactory receptor family 4 subfamily C member 1 pseudogene)
- OR4F7P (olfactory receptor family 4 subfamily F member 7 pseudogene)
- OR4A14P (olfactory receptor family 4 subfamily A member 14 pseudogene)
- OR4N4 (olfactory receptor family 4 subfamily N member 4)
- OR4A13P (olfactory receptor family 4 subfamily A member 13 pseudogene)
- OR4V1P (olfactory receptor family 4 subfamily V member 1 pseudogene)
- OR4M2 (olfactory receptor family 4 subfamily M member 2)

Olfactory receptors, family 5 (OR5) (111):
OR5A1, OR5A2, OR5AC1, OR5AC2, OR5AC4P, OR5AH1P, OR5AK1P, OR5AK2, OR5AK3P, OR5AK4P, OR5AL1, OR5AL2P, OR5AM1P, OR5AN1, OR5AN2P, OR5AO1P, OR5AP1P, OR5AP2, OR5AQ1P, OR5AR1, OR5AS1, OR5AU1, OR5AW1P, OR5AZ1P, OR5B10P,
OR5B12, OR5B15P, OR5B17, OR5B19P, OR5B1P, OR5B2, OR5B21, OR5B3, OR5BA1P, OR5BB1P, OR5BC1P, OR5BD1P, OR5BE1P, OR5BH1P, OR5BJ1P, OR5BK1P, OR5BL1P, OR5BM1P, OR5BN1P, OR5BN2P, OR5BP1P, OR5BQ1P, OR5BR1P, OR5BS1, OR5BT1P,
OR5C1, OR5D13, OR5D14, OR5D15P, OR5D16, OR5D17P, OR5D18, OR5D2P, OR5D3, OR5E1P, OR5F1, OR5F2P, OR5G1P, OR5G3, OR5G4P, OR5G5P, OR5H1, OR5H14, OR5H15, OR5H2, OR5H3P, OR5H4P, OR5H5P, OR5H6, OR5H7P,
OR5H8, OR5I1, OR5J1P, OR5J2, OR5J7P, OR5K1, OR5K2, OR5K3, OR5K4, OR5L1, OR5L2, OR5M1, OR5M10, OR5M11, OR5M12P, OR5M13P, OR5M14P, OR5M2P, OR5M3, OR5M4P, OR5M5P, OR5M6P, OR5M7P, OR5M8, OR5M9,
OR5P1P, OR5P2, OR5P3, OR5P4P, OR5S1P, OR5T1, OR5T2, OR5T3, OR5V1, OR5W1P, OR5W2

Olfactory receptors, family 6 (OR6) (51):
OR6A2, OR6B1, OR6B2, OR6B3, OR6C1, OR6C2, OR6C3, OR6C4, OR6C5P, OR6C6, OR6C64P, OR6C65, OR6C66P, OR6C68, OR6C69P, OR6C70, OR6C71P, OR6C72P, OR6C73P, OR6C74, OR6C75, OR6C76, OR6C7P, OR6D1P, OR6E1P,
OR6F1, OR6J1, OR6K1P, OR6K2, OR6K3, OR6K4P, OR6K5P, OR6K6, OR6L1P, OR6L2P, OR6M1, OR6M2P, OR6M3P, OR6N1, OR6N2, OR6P1, OR6Q1, OR6R1P, OR6R2P, OR6S1, OR6T1, OR6U2P, OR6V1, OR6W1P, OR6X1,
OR6Y1

Olfactory receptors, family 7 (OR7) (116):
- OR7A10 (olfactory receptor family 7 subfamily A member 10)
- OR7A11P (olfactory receptor family 7 subfamily A member 11 pseudogene)
- OR7A15P (olfactory receptor family 7 subfamily A member 15 pseudogene)
- OR7A17 (olfactory receptor family 7 subfamily A member 17)
- OR7A18P (olfactory receptor family 7 subfamily A member 18 pseudogene)

Identifier: HGNC group 141
Parent terms: subgroup of G protein-coupled receptors, Class A rhodopsin-like
Child terms with annotated genes: Olfactory receptors, family 1 (OR1) (41); Olfactory receptors, family 2 (OR2) (113); Olfactory receptors, family 3 (OR3) (7); Olfactory receptors, family 4 (OR4) (133); Olfactory receptors, family 5 (OR5) (111); Olfactory receptors, family 6 (OR6) (51); Olfactory receptors, family 7 (OR7) (116); Olfactory receptors, family 8 (OR8) (50); Olfactory receptors, family 9 (OR9) (23); Olfactory receptors, family 10 (OR10) (66); Olfactory receptors, family 11 (OR11) (26); Olfactory receptors, family 12 (OR12) (3); Olfactory receptors, family 13 (OR13) (23); Olfactory receptors, family 14 (OR14) (7); Olfactory receptors, family 51 (OR51) (44); Olfactory receptors, family 52 (OR52) (49); Olfactory receptors, family 55 (OR55) (1); Olfactory receptors, family 56 (OR56) (9)
